Organism: Mus musculus
Source: Mouse Genome Informatics, Mammalian Phenotype annotations of single-gene genotypes

Genes whose perturbation gives this phenotype (3):
- Cc2d1a (coiled-coil and C2 domain containing 1A): Cc2d1a<tm1Zjc>/Cc2d1a<tm1Zjc> PMID:21273312
- Shank3 (SH3 and multiple ankyrin repeat domains 3): Shank3<tm1d(KOMP)Mbp>/Shank3<tm1d(KOMP)Mbp> PMID:25852484
- Slc6a3 (solute carrier family 6 (neurotransmitter transporter, dopamine), member 3): Slc6a3<tm1Hhg>/Slc6a3<tm1Hhg> PMID:22034972

Further genes annotated to more specific terms (31):
- Atp1a3 (ATPase, Na+/K+ transporting, alpha 3 polypeptide)
- Bckdk (branched chain ketoacid dehydrogenase kinase)
- Chd8 (chromodomain helicase DNA binding protein 8)
- Clstn3 (calsyntenin 3)
- Dlx6os1 (distal-less homeobox 6, opposite strand 1)
- Fgf7 (fibroblast growth factor 7)
- Gabrb1 (gamma-aminobutyric acid type A receptor subunit beta 1)
- Gabrg2 (gamma-aminobutyric acid type A receptor, subunit gamma 2)
- Git1 (GIT ArfGAP 1)
- Glra1 (glycine receptor, alpha 1 subunit)
- Gm41261 (predicted gene, 41261)
- Igsf21 (immunoglobulin superfamily, member 21)
- Igsf9 (immunoglobulin superfamily, member 9)
- Kctd13 (potassium channel tetramerisation domain containing 13)
- Lhfpl4 (lipoma HMGIC fusion partner-like protein 4)
- Lhx6 (LIM homeobox protein 6)
- Lrfn3 (leucine rich repeat and fibronectin type III domain containing 3)
- n-TRtct5 (nuclear encoded tRNA arginine 5 (anticodon TCT))
- Nbea (neurobeachin)
- Nlgn2 (neuroligin 2)
- Pacsin1 (protein kinase C and casein kinase substrate in neurons 1)
- Ptprt (protein tyrosine phosphatase receptor type T)
- Rbfox3 (RNA binding protein, fox-1 homolog (C. elegans) 3)
- Rem2 (rad and gem related GTP binding protein 2)
- Slc6a5 (solute carrier family 6 (neurotransmitter transporter, glycine), member 5)
- Slitrk3 (SLIT and NTRK-like family, member 3)
- Stx1b (syntaxin 1B)
- Syngap1 (synaptic Ras GTPase activating protein 1 homolog (rat))
- Tbr1 (T-box brain transcription factor 1)
- Vps54 (VPS54 GARP complex subunit)
- Zdhhc7 (zinc finger, DHHC domain containing 7)

Phenotype: abnormal miniature inhibitory postsynaptic current frequency
any anomaly in the number of occurrences of miniature inhibitory postsynaptic currents per unit time
Identifier: MP:0014381
Synonyms: abnormal miniature inhibitory post-synaptic current frequency; abnormal mIPSC frequency; abnormal sIPSC frequency; abnormal spontaneous inhibitory post-synaptic current frequency
Parent terms: is a abnormal miniature inhibitory postsynaptic currents
Child terms with annotated genes: increased miniature inhibitory postsynaptic current frequency (13); decreased miniature inhibitory postsynaptic current frequency (21)
